Disease: Progressive Early-Onset Encephalopathy with Episodic Rhabdomyolysis
Species: Rattus norvegicus
Database: Rat Genome Database disease ontology annotations
Identifier: DOID:9009062
Synonyms: PEERB; TRAPPC2L-related condition
Parent terms: is a Rhabdomyolysis; is a brain disease
Evidence codes: ISO sequence orthology

Genes annotated directly (1):
- Trappc2l (trafficking protein particle complex subunit 2L): ISO from OMIM; ISO from ClinVar PMID:25741868
